# GOBP_NEGATIVE_REGULATION_OF_MAST_CELL_ACTIVATION

Organism: Homo sapiens
Source: MSigDB 2026.2.Hs, GO biological process

negative regulation of mast cell activation

Members (8):
- CD84 (CD84 molecule)
- ENPP3 (ectonucleotide pyrophosphatase/phosphodiesterase 3)
- CD300LF (CD300 molecule like family member f)
- MILR1 (mast cell immunoglobulin like receptor 1)
- CD300A (CD300a molecule)
- FER (FER tyrosine kinase)
- PTPN6 (protein tyrosine phosphatase non-receptor type 6)
- CNR2 (cannabinoid receptor 2)

Exact source: GO:0033004
